SP1 (Sp1 transcription factor)
Homo sapiens, ChEA3 tissue library, prostate

Content: genes co-expressed with the factor in samples of this tissue

Co-expressed genes (300):
MED13L, RESF1, RNF169, NCOA3, MED13, ETV6, DYRK1A, ARHGEF12, ARHGAP21, ANO6, ATF7IP, KMT2A, TCP11L2, BRWD3, MGA, GPATCH8, SIK3, NIPBL, HELZ, RBM26, DOCK9, MAML2, EPS8, CTNND1, WAPL,
SOS1, CEP192, SLF2, ATXN1L, NF1, INO80, TCF20, CDC50B, PRDM10, DIS3, ROBO1, SYNE2, ZKSCAN8, SMAD3, PRRC2C, ERC1, RBM33, ANKLE2, FOXJ2, SMG1, KAT6A, TCF12, PIBF1, DOCK1, BCL2,
ZBED6, LRCH1, SLK, FBXO34, RALGAPB, ZC3H11A, BRAF, NHS, MYO9A, TP53BP1, EPG5, CHD1, CEP350, VPS36, NAA25, AHNAK, JMJD1C, SETX, ATXN7, ASH1L, MAP3K4, RC3H1, CREBBP, PAWR, VEZF1,
KLF12, CHD2, FOXO1, CLOCK, SOS2, USP53, ZFC3H1, RNF213, NFAT5, NAV2, N4BP1, MLLT10, SH3D19, SETD2, SLMAP, CYLD, CRYBG3, MED14, NR2C2, RALGAPA1, PARD3, PDE8A, USP31, BPTF, SYNJ2,
ASXL2, ZNF407, GAREM1, DMTF1, SCAF8, AMPD3, GPATCH2L, HIPK3, MYO5B, PHF3, SPAG9, YLPM1, USP34, XRN1, GABRP, CLMN, PCNX1, SESTD1, TLK2, ARID5B, INO80D, FRYL, VPS13C, DYRK2, USF3,
USP6NL, RPS6KB1, EP300, PIK3CA, DICER1, WNK1, OTUD4, VCPIP1, NHLRC2, APOL6, TEAD1, KDM7A, ARID2, RICTOR, CLIP1, VWA8, HIVEP2, MEF2A, CNOT4, LMO7, MARF1, RASAL2, ERAP1, MYO5C, PRR14L,
KANSL1, AKAP13, KLF3, KIAA0753, EMSY, MSANTD2, MIB1, MUC4, CEACAM1, TRIO, NPAS2, SRGAP1, WWC2, IKZF2, LYST, PELI2, ZFP36L1, CHD9, ARAP2, BTRC, SOD2, ANKRD50, HECA, LATS1, SIX4,
RP11-632K20.7, ADGRF1, TPM4, GATAD2B, SPEN, FNBP4, SIK2, DOCK5, PTPN14, IL7, HIVEP1, ZNF292, PARP14, SCAF11, GPR135, RAD51AP1P1, MDN1, RAB3IP, GABRE, GSAP, PAPOLG, FBXO32, BACH1, RNMT, RFFL,
FNDC3A, TRIP11, ANKRD17, ZFP3, CCSER2, USP12, GIT2, PIAS1, DENND4A, TRAF6, MON2, WASL, PCM1, AKAP11, UTY, NCOA6, ZC3H12C, TET2, ELF1, MTUS1, RP11-385D13.1, MACF1, MIS18BP1, SNX9, PLAGL1,
EMP1, CEP95, RIMKLB, MAP4K5, PHLDB2, DST, GLIPR1, TAB2, DIP2B, FRS2, ALMS1, TULP3, CTDSP2, PLEKHA8, SPRED2, KIAA1217, SMG1P3, RNF152, ROCK2, RP11-314N13.10, PSTPIP2, CNOT2, SLC11A2, DUSP5, EP400,
SPTBN1, GRIP1, ARIH1, RAPGEF2, ZSWIM6, PTPN3, UBN2, RFX7, ATP2B4, ERCC6L2, ARHGAP42, GPRC5A, ETS1, SUSD6, BTBD7, HERC1, NUMB, DDX18P1, TFCP2, CAMK2D, MACC1, TPP2, SMAD4, ANKRD36C, BRWD1,
XYLT1, MYZAP, BLTP1, KLF5, PTBP3, ZNF507, RALGPS2, KTN1, PCF11, TBC1D15, PTPN21, CENPC, ATM, FNDC3B, NSD3, RP11-274B21.1, SMURF1, MRTFB, RGS17P1, ATF7, RP11-8H2.1, KLF10, CEACAM6, EXPH5, LCOR
